Gene-disease associations from all sources, text mining included, DisGeNET
Organism: Homo sapiens

Wide QRS complex: JUP, PRKAG2, TMEM43
Wide capital femoral epiphyses: TBX4
Wide distal femoral metaphysis: SETBP1
Wide nasal ridge: HNRNPK, AP4M1, POLR3A
Wide penis: AIP, POLR3A, GPR101
Wide proximal femoral metaphysis: UFSP2
Wide pubic symphysis: RUNX2, GRIP1, DYM, FRAS1, FREM2
Wide tufts of distal phalanges: COL11A1
Wide-cupped costochondral junctions: FGFR3
Widely patent coronal suture: COL11A1
Widely patent sagittal suture: COL11A1, PEX1
Widely spaced primary teeth: RNF113A
Widely spaced toes: DNMT3A, DSP, PHF6
Widened cerebral subarachnoid space: DYRK1A
Widened distal phalanges: FLNB
Widened metacarpal shaft: MMP2
Widened posterior fossa: ABCC9
Widened proximal tibial metaphyses: BMPR1B
Widened sacrosciatic notch: GPX4
Widening of cervical spinal canal: GLE1
Wieacker-Wolff syndrome: ZC4H2
Wiedemann-Rautenstrauch syndrome: POLR3A, LMNA, POLR3GL
Wildervanck's syndrome: TBX5, SALL4
Wilms Tumor, Aniridia, Genitourinary Anomalies, Mental Retardation, and Obesity Syndrome: BDNF
Wilms tumor and radial bilateral aplasia: POU6F2
Winchester syndrome (disorder): MMP14, MMP2
Winter Shortland Temple syndrome: SMO
With-the-rule astigmatism: CCL21
Wittwer syndrome: WTRS
Wolff-Chaikoff Phenomenon: SLC5A5, ATN1, TPO, SLC5A8
Wolff-Parkinson-White Syndrome, CTCAE: CASQ2, MYBPC3
Wolfram-Like Syndrome, Autosomal Dominant: WFS1
Wolfram-like syndrome: WFS1
Woodchuck Hepatocellular Carcinoma: MYC, LINC01194
Woolly Hair, Autosomal Recessive: KRT25, LIPH, LPAR6
Woolly hair nevus: HRAS
Woolly hair, congenital: LIPH, LPAR6, KRT71, KRT74, KRT25
Woolly scalp hair: KANK2
Word finding difficulty (disorder): SGCA
Worth disease: LRP5
